Organism: Homo sapiens
Source: Harmonizome dataset CTD Gene-Disease Associations
Set type: disease
Association: gene-disease associations by manual literature curation
Measurement: association by literature curation

Genes (14):
TIMP1 PNPLA3 IL6 CYP2E1 TGFB1 CAT MPO MMP2 SMAD3 TNF SOD2 RELA BCL2 COL3A1

Gene list: Liver Cirrhosis, Alcoholic
Link: http://ctdbase.org/detail.go?type=disease&acc=MESH:D008104
